# dilated cardiomyopathy 2A

Organism: Homo sapiens
Source: GenCC gene-disease validity submissions

Genes (1):
- TNNI3 (troponin I3, cardiac type): definitive (autosomal recessive, Ambry Genetics); strong (autosomal recessive, ClinGen) PMID:2226790 PMID:19590045; strong (autosomal recessive, Labcorp Genetics (formerly Invitae)) PMID:15070570 PMID:30953456

Identifier: MONDO:0012746
